Organism: Homo sapiens
Source: SynGO expert annotations, shown on human orthologs

Genes annotated directly (9):
- RIMBP2 (RIMS binding protein 2): (Intact tissue, Cultured neurons, Genetic transformation, Whole-cell patch clamp) PMID 26402606
- CACNA1E (calcium voltage-gated channel subunit alpha1 E): (Intact tissue, Antagonist / agonist, Whole-cell patch clamp) PMID 19193890
- CACNA1A (calcium voltage-gated channel subunit alpha1 A): (Non-neuronal tissue, Antagonist / agonist, Whole-cell patch clamp) PMID 17068255; (Cultured neurons, Genetic transformation, none of the above, Whole-cell patch clamp) PMID 25741235
- CACNB4 (calcium voltage-gated channel auxiliary subunit beta 4): (Intact tissue, Genetic transformation, Whole-cell patch clamp, Field recordings, Electrophysiology) PMID 10322048
- HTR1B (5-hydroxytryptamine receptor 1B): (Intact tissue, Antagonist / agonist, Whole-cell patch clamp) PMID 17067296
- CACNB2 (calcium voltage-gated channel auxiliary subunit beta 2): (Intact tissue, Genetic transformation, Electrophysiology) PMID 11980879
- CACNA1B (calcium voltage-gated channel subunit alpha1 B): (Intact tissue, Antagonist / agonist, Field recordings) PMID 7832825
- CACNA1D (calcium voltage-gated channel subunit alpha1 D): (Intact tissue, Genetic transformation, Whole-cell patch clamp, Field recordings) PMID 10929716
- TSPOAP1 (TSPO associated protein 1): (Intact tissue, Cultured neurons, Genetic transformation, Whole-cell patch clamp) PMID 26402606

Synaptic term: voltage-gated calcium channel activity involved in regulation of presynaptic cytosolic calcium levels
Identifier: GO:0099626
Parent terms: under regulation of presynaptic cytosolic calcium levels
